Organism: Homo sapiens
Source: Enrichr library Rummagene signatures
Set type: gene sets mined from supplementary tables of open-access papers
Resource: https://rummagene.com/

Labelled up (131):
- ACTR2 (actin related protein 2)
- ALS2 (alsin Rho guanine nucleotide exchange factor ALS2)
- ASB2 (ankyrin repeat and SOCS box containing 2)
- ATAD2 (ATPase family AAA domain containing 2)
- ATOH8 (atonal bHLH transcription factor 8)
- BORCS5 (BLOC-1 related complex subunit 5)
- BRCA1 (BRCA1 DNA repair associated)
- CCND2 (cyclin D2)
- CCNE1 (cyclin E1)
- CCT7 (chaperonin containing TCP1 subunit 7)
- CD6 (CD6 molecule)
- CDC7 (cell division cycle 7)
- CDCA5 (cell division cycle associated 5)
- CEBPG (CCAAT enhancer binding protein gamma)
- CENPB (centromere protein B)
- CEP41 (centrosomal protein 41)
- CFAP97 (cilia and flagella associated protein 97)
- CHCHD4 (coiled-coil-helix-coiled-coil-helix domain containing 4)
- CKS1B (CDC28 protein kinase regulatory subunit 1B)
- COPS8 (COP9 signalosome subunit 8)
- CTAGE1 (cutaneous T cell lymphoma-associated antigen 1)
- CTAGE15 (CTAGE family member 15)
- CTAGE4 (CTAGE family member 4)
- CTAGE6 (CTAGE family member 6)
- CTAGE8 (CTAGE family member 8)
- CTAGE9 (CTAGE family member 9)
- CXCR2 (C-X-C motif chemokine receptor 2)
- CYSTM1 (cysteine rich transmembrane module containing 1)
- DENND4A (DENN domain containing 4A)
- DHFR (dihydrofolate reductase)
- DHFR2 (dihydrofolate reductase 2)
- DLST (dihydrolipoamide S-succinyltransferase)
- DNAJC12 (DnaJ heat shock protein family (Hsp40) member C12)
- DPH2 (diphthamide biosynthesis 2)
- DRC9 (dynein regulatory complex subunit 9)
- DST (dystonin)
- DTYMK (deoxythymidylate kinase)
- DUSP22 (dual specificity phosphatase 22)
- EBNA1BP2 (EBNA1 binding protein 2)
- EIF5B (eukaryotic translation initiation factor 5B)
- EMP2 (epithelial membrane protein 2)
- ENSA (endosulfine alpha)
- FABP5 (fatty acid binding protein 5)
- FABP5P3 (fatty acid binding protein 5 pseudogene 3)
- FANCA (FA complementation group A)
- FBXO25 (F-box protein 25)
- FUNDC2 (FUN14 domain containing 2)
- GIT2 (GIT ArfGAP 2)
- GRB10 (growth factor receptor bound protein 10)
- GSE1 (Gse1 coiled-coil protein)
- HAUS6 (HAUS augmin like complex subunit 6)
- HBS1L (HBS1 like translational GTPase)
- IARS1 (isoleucyl-tRNA synthetase 1)
- IMMP2L (inner mitochondrial membrane peptidase subunit 2)
- ITGB1BP1 (integrin subunit beta 1 binding protein 1)
- ITM2A (integral membrane protein 2A)
- ITM2C (integral membrane protein 2C)
- JPT2 (Jupiter microtubule associated homolog 2)
- KCNJ10 (potassium inwardly rectifying channel subfamily J member 10)
- KIF20A (kinesin family member 20A)
- LANCL1 (LanC like glutathione S-transferase 1)
- LDHA (lactate dehydrogenase A)
- LILRA1 (leukocyte immunoglobulin like receptor A1)
- LILRA2 (leukocyte immunoglobulin like receptor A2)
- LILRA3 (leukocyte immunoglobulin like receptor A3)
- LILRA4 (leukocyte immunoglobulin like receptor A4)
- LILRA6 (leukocyte immunoglobulin like receptor A6)
- LILRB1 (leukocyte immunoglobulin like receptor B1)
- LILRB2 (leukocyte immunoglobulin like receptor B2)
- LILRB5 (leukocyte immunoglobulin like receptor B5)
- LTA4H (leukotriene A4 hydrolase)
- LYRM4 (LYR motif containing 4)
- MAK16 (MAK16 homolog)
- MED1 (mediator complex subunit 1)
- MIA2 (MIA SH3 domain ER export factor 2)
- MIMS1 (mitochondrial inner membrane structural 1)
- MKRN1 (makorin ring finger protein 1)
- MKRN4P (makorin ring finger protein 4, pseudogene)
- MTFR2 (mitochondrial fission regulator 2)
- NEIL3 (nei like DNA glycosylase 3)
- NKX3-1 (NK3 homeobox 1)
- NLRX1 (NLR family member X1)
- NOC3L (NOC3 like DNA replication regulator)
- NR2F2 (nuclear receptor subfamily 2 group F member 2)
- NSD2 (nuclear receptor binding SET domain protein 2)
- NUDCD1 (NudC domain containing 1)
- NUDT14 (nudix hydrolase 14)
- NUDT21 (nudix hydrolase 21)
- ORC6 (origin recognition complex subunit 6)
- ORM1 (orosomucoid 1)
- ORM2 (orosomucoid 2)
- PA2G4 (proliferation-associated 2G4)
- PCLAF (PCNA clamp associated factor)
- PDAP1 (PDGFA associated protein 1)
- PDCD7 (programmed cell death 7)
- PEX26 (peroxisomal biogenesis factor 26)
- PLK1 (polo like kinase 1)
- POC1A (POC1 centriolar protein A)
- PPP1R18 (protein phosphatase 1 regulatory subunit 18)
- PXMP2 (peroxisomal membrane protein 2)
- RAB31 (RAB31, member RAS oncogene family)
- RAB3D (RAB3D, member RAS oncogene family)
- RERE (arginine-glutamic acid dipeptide repeats)
- RP9 (RP9 pre-mRNA splicing factor)
- RPP30 (ribonuclease P/MRP subunit p30)
- RRM2 (ribonucleotide reductase regulatory subunit M2)
- SACS (sacsin molecular chaperone)
- SEMA4C (semaphorin 4C)
- SGO2 (shugoshin 2)
- SHLD2 (shieldin complex subunit 2)
- SHMT2 (serine hydroxymethyltransferase 2)
- SKA1 (spindle and kinetochore associated complex subunit 1)
- SKA3 (spindle and kinetochore associated complex subunit 3)
- SLC16A5 (solute carrier family 16 member 5)
- SLC16A9 (solute carrier family 16 member 9)
- SLC40A1 (solute carrier family 40 member 1)
- SLC67A1 (solute carrier family 67 member 1)
- SMC6 (structural maintenance of chromosomes 6)
- SNRPD1 (small nuclear ribonucleoprotein D1 polypeptide)
- SNRPF (small nuclear ribonucleoprotein polypeptide F)
- SORT1 (sortilin 1)
- SYNGR1 (synaptogyrin 1)
- TFAP2C (transcription factor AP-2 gamma)
- TP53I11 (tumor protein p53 inducible protein 11)
- TRH (thyrotropin releasing hormone)
- TTK (TTK protein kinase)
- WDR4 (WDR4 tRNA N7-guanosine methyltransferase non-catalytic subunit)
- WRN (WRN RecQ like helicase)
- YWHAQ (tyrosine 3-monooxygenase/tryptophan 5-monooxygenase activation protein theta)
- ZFP90 (ZFP90 zinc finger protein)
- ZNRF1 (zinc and ring finger 1)

Gene set: PMC2652435-1752-0509-3-20-S2.xls-Sheet1-Up-Regulated Differentially Expressed Divergent Genes
Study: PMC2652435
